GO term: regulation of monoatomic anion transport
Species: Candida tropicalis MYA-3404
Database: Gene Ontology annotations
Description: Any process that modulates the frequency, rate or extent of the directed movement of anions, atoms or small molecules with a net negative charge into, out of or within a cell, or between cells, by means of some agent such as a transporter or pore.
Identifier: GO:0044070
Parent terms: is a regulation of monoatomic ion transport
Regulates: regulates monoatomic anion transport
Aspect: biological process
Evidence codes: IEA electronic annotation

Genes annotated directly (2):
- TOM40 (Tom40p): acts upstream of or within, IEA
- POR1 (porin): acts upstream of or within, IEA
